Organism: Homo sapiens
Source: Harmonizome dataset GeneRIF Biological Term Annotations
Set type: biological term
Association: gene-biological term associations from literature-supported statements describing functions of genes
Measurement: association by literature curation

Genes (11):
MUSK, CHRNE, RAPSN, COLQ, ANKH, ADAMTS7, ADAMTS12, SOX9, CHRNG, SOD1, DPAGT1

Set: endplate
